Organism: Homo sapiens
Source: Harmonizome dataset Pathway Commons Protein-Protein Interactions
Set type: interacting protein
Association: protein-protein associations from low-throughput or high-throughput protein-protein interaction data
Measurement: association by data aggregation

Genes (1029):
SERPINB13, CPSF1, CCT4, JUP, LYAR, FLG2, KLC4, GRB2, FBL, PLEKHH1, RPL21, DHX30, DST, PKM, HNRNPA1, GOLIM4, NSMCE3, GOSR1, NCAPG, NME1, GSK3B, BAZ1A, CNN3, RPL12, RPL6,
SNAP23, USE1, STXBP2, PSMA6, SRSF3, ERLIN1, VIM, RACK1, PKN2, PCBP2, DGKQ, MTREX, CAPZB, CHMP5, RAP2B, STBD1, GNL3, SSR4, TJP1, SAMHD1, RPTN, DCTN2, ENO1, HCFC1, ATP6V1G1,
RANGAP1, ABR, FAU, PLEC, SMC4, ELAVL1, KIF1A, RPL7A, CKB, HAT1, EHD4, EEF2, H2BC21, SMAD2, MOV10, TMED10, TFG, NAPG, RPL27, VPS16, PRKCD, EZR, CDC42, URGCP, VPS33B,
ACTA2, HNRNPH3, EHD1, SFN, VPS29, U2AF1, TF, RAP1A, HSPA7, RAB7A, CD74, RNMT, PPP4R3A, NIBAN2, PRDX4, DCTN3, SRP14, RPL13, RHOT1, VPS36, RFC5, RPN1, MAD2L1, HSP90AA1, TNRC6B,
MCM2, LARP1, VPS28, KIFC1, SDHB, VPS25, PLEK2, RBM14, MAP2K4, FNBP1L, ZC3H4, KRT71, RPS6, YBX1, ARL6IP1, PIP, SDHA, KRT75, SERPINB2, DSG1, CDC42BPB, AP1M2, SNF8, YWHAE, MATR3,
RBM39, NIPSNAP2, EIF4A1, COXFA4, H1-2, PRKAA1, ATP1A2, ACAP2, RAB21, PIK3C2B, ZW10, USP17L2, HADHA, TENM3, BUB3, CHD3, GMPPA, VASP, PRH2, HNRNPAB, KIF2A, HSPH1, ATG5, CBR3, BCAP29,
ANXA7, RPL22, DAP3, CDK4, PRMT1, DNAJB1, HSP90B1, FASN, STX3, VPS33A, SWAP70, KRT9, ADAMTS1, BET1, STX12, STAT1, RABEP1, GNAS, SNPH, USP17L7, AHCY, NKRF, ATP5MG, GNAI1, PGAM5,
LRP10, AIFM1, HLA-B, ATP6V1C1, HLA-C, CUBN, RSU1, PDIA3, LGALS3BP, RTN3, HNRNPUL1, EEF1G, CDC5L, KRT10, CSNK1A1, KEAP1, SMC1A, RAB17, RPL4, STARD10, MCM5, SKP1, CYP2C8, RANBP17, ZFYVE1,
SNX14, KRT82, ACOT11, RMND1, PPP2CA, RPL18, WDFY3, PITPNB, RPL7L1, RPL23A, BTF3, H1-0, PDXK, COPB2, THOC6, ACOX1, STAMBPL1, POLR2A, H2BC13, SNRPE, LMNA, KLC1, GAR1, NUP88, ALDH9A1,
TRAPPC4, HNRNPD, CHMP1B, SEPTIN7, RPL10, SRSF1, PRPF19, FLOT1, CADPS2, CKAP5, PPP2R1A, PSEN1, ADAM10, SEC24B, SYK, SERPINB3, RPS16, DHX57, CCT8, HNRNPH2, ALDH2, SEPTIN10, RPL5, C8orf33, PRPF39,
PDCD6IP, HLA-DRB4, ARF1, RPS17, DSP, PDCD6, ATP5PO, VTI1A, SEC23B, DNMBP, LIN7C, S100A9, SCAMP2, COPE, XPO4, EEF1A1, MARK2, MAPK7, SUMO1, PDS5A, CTNNB1, TNFAIP8, SLK, RAB5B, RAB3GAP2,
ARF4, RAB18, PLOD1, LLGL1, KRT14, PFN1, SNX1, TAGLN2, PLS3, VAPA, SRSF7, ILF2, TEX10, HSD17B10, SRRM2, RAB33B, SGK3, STAM, HSPA6, PPA1, ALB, HSPD1, DNAJA1, ANXA9, SMARCB1,
KRT3, DOK1, TRIM24, BIN1, AGK, CAB39, MAPRE1, RALB, CASK, AP2B1, SIGMAR1, EEF1B2, HNRNPF, CARM1, PRDX6, UNC93B1, RUVBL2, ERGIC3, GYG1, COPG1, GOPC, HNRNPK, SCAMP3, RAB14, RPL8,
SDF4, PHB2, PAICS, PRKDC, TCP1, HLA-DRA, RACGAP1, GFAP, RAB11B, IGF2BP3, DYNC1H1, KRT6C, RPS6KA5, CCND1, ATP5F1B, ARHGAP8, NACA, SEPTIN2, GIGYF2, PHGDH, KYAT3, HNRNPL, ZWILCH, DNAAF4, RPS18,
RTCB, PSMB1, EIF5A2, RAB43, KRT2, FTSJ3, CLTA, APOBEC3B, IGF2BP1, FBXO6, HSPA8, CPNE1, HLA-DQA1, ECH1, SNRPA, SLC25A6, EPB41L2, RSL1D1, DOCK6, TUBA1C, CACYBP, PLEKHF2, MYOF, CCDC50, GRIPAP1,
EXOC2, EIF2B3, NEK9, NIF3L1, RHOA, RPL26L1, HSD17B4, FAM91A1, RIF1, RAC1, GABARAP, SPECC1L, DYNC1I2, HNRNPA0, STX18, RPL18A, ACTB, ILF3, LDHA, TOM1, CTSA, BAZ1B, GNAI3, RAB5C, YTHDF2,
KARS1, ANXA4, C1QBP, RAB2A, HLA-DRB1, MAPK8IP3, PRPF6, FNIP1, KCNH2, RAB10, PRPH, UBC, NUP210, MAPK8, ATG3, PABPC1, SMC2, SPTAN1, RRP1, HTT, AMPD1, GOSR2, RABAC1, RAB9A, DYNC1LI2,
CBS, C18orf32, NUDT21, RAB19, DLAT, SERBP1, PGAM2, SRSF10, YWHAZ, STX17, PRRC2C, HSPA5, HSPB1, RAN, ARL2, PRKAR2A, VIPAS39, TEFM, EPPK1, HNRNPA3, BLOC1S6, EXOC3, ASPSCR1, RASL11A, ATP6V1E1,
CAD, COPZ1, TSR1, IGKV1-5, NSF, RPS23, PWP1, PRKCI, CSTB, HSP90AB1, ANXA1, TRAPPC3, HLA-DPB1, IPO5, DGAT2L7P, PDCD4, AIDA, DHX9, VPS37B, AKT1S1, SEC24A, RPS24, TRIM21, CAT, CHMP1A,
ERLIN2, EIF2B4, KIF5B, PRPF38B, PPP5C, TUBB4B, LAMC3, RHEB, CLIC1, SNX5, HACD3, RPLP1, SNX2, PLEKHA2, SACM1L, HNRNPDL, TAF15, TUBB2A, HNRNPC, XPO7, SSB, PSME3, DSC2, NEDD8, RPS10,
HLA-DPA1, DDX21, ECSIT, EPDR1, HP1BP3, STARD5, RABL3, PLA2G4B, RANBP6, ADRM1, NIP7, SNRPD2, G3BP1, GOLPH3, GPRC5A, MOSPD2, CDK1, RSF1, U2SURP, FUS, TXLNA, SEPTIN11, VPS4A, PHB1, PSMB5,
PIN1, RPL13A, HSPA9, RBM28, RPL36, SEC61A1, CNN2, RALA, GART, DNM2, PLEKHA5, ACTN1, VAPB, TRRAP, SEC22B, VTN, ATP6V1C2, BCCIP, LAMP1, GNAI2, SEPTIN8, HNRNPA2B1, NUP50, RAB6A, H2AZ2,
GNA11, KRT6A, SHB, RPS7, WASF2, PABPC4, USP8, LMO7, SRSF5, AGO1, MAPKAPK3, SF3B1, UBA52, RPS5, POLR1A, VAMP7, TLN2, PSMB2, XRCC5, KRT5, GRSF1, PSMC4, SCAMP1, RPL30, PRKAG1,
PLEKHA7, EIF2B1, JAK1, EXOC1, STX5, VAMP3, EXOC7, SERPINB4, RIMS1, IGF2BP2, GSN, IQGAP2, SSBP1, TXLNG, UCHL3, NPM1, AP3D1, NACA4P, RPS8, STOML2, RRS1, EFTUD2, TGM1, ATP6V1B2, PGK1,
ARHGEF10L, RBM34, RBMXL2, PCBP1, RPS3, KRT4, SUPT16H, RPS9, HLA-DRB3, LGR5, SFT2D3, BRIX1, SQSTM1, TIMM50, PRKCZ, COG4, OSBPL10, HLA-DRB5, CALR, YBX3, TXN, RPLP2, HADHB, FGD4, EXOC5,
ATP5F1A, RPL19, DUSP3, PLS1, STX16, VDAC2, KRT77, POF1B, ASAH1, RPL11, PLEKHG3, HSPE1, VPS26A, TPX2, HSP90AA2P, HSPA1L, VAMP8, SCFD1, RANBP1, OSBP, IPCEF1, ZFPL1, MCM3, SLC25A5, STEAP3,
RPL15, TSR2, TFRC, PTBP1, PKP1, CPNE3, RHOT2, EEF1A2, CDIPT, KRT17, NRBP1, WASL, RABL6, RPS25, ALDOC, NRAS, PPP1CC, SCFD2, TRAF6, H2AC4, TBC1D15, PPP1CA, TAP2, SNRPD3, ZC3HAV1L,
LETM2, SNRPB, RPS4X, SCARB2, S100A8, IST1, SMC3, RAB5A, LSM2, LRCH4, SLC25A33, CPSF6, DDX27, WDR45B, DDX5, NUDC, PRMT5, CCT3, CISD2, VTA1, SNRPG, DIDO1, SNX4, NUDT1, COA6,
SNRPD1, ATP6V1A, PRDX2, EIF6, GABARAPL2, CLTC, AHNAK, NSMAF, VPS51, COPB1, RBBP6, TBC1D4, XRCC6, EXOSC2, VPS35, ANXA11, SLC25A3, ARAP1, TRAP1, GPC6, TRA2A, GLA, S100A16, RPLP0, UHRF1,
IGHG2, GRWD1, ATG7, PPIA, HLA-DQB1, RPL10A, USH1C, PPP2R2B, HNRNPM, TPI1, RBX1, TUBA4A, RPL28, EIF2B5, HNRNPH1, RCN2, PDHB, RPL10L, MAPK14, ANXA2, SNX12, PIK3R1, YWHAQ, KRT24, EIF5A,
TRIM28, PTK2, IQGAP1, RPS14, TIAL1, DCD, ANXA3, SYNE2, FLNA, RPF2, RPS13, MYH9, GBF1, SEPTIN14, NEDD4, PTP4A1, EPS8, STX4, NUDT16L1, CFL1, PLA2G4A, KRT1, RPS2, MAPK3, YAE1,
BCAS2, RPL31, RAB3GAP1, ATG4B, PLOD3, MTOR, TAP1, DHX15, PDS5B, ATP6V0C, SPTBN1, SEC31A, GYS1, CTSD, ARL1, DDX3X, KRT6B, VAC14, AGO2, PDIA6, TUFM, ILKAP, CTNND1, EXOC6, CLTCL1,
VPS18, HPRT1, CTPS1, DNAJC10, SNRPC, EXOC4, CENPV, FLNB, BAG4, RO60, SYNJ2BP, ACTN4, ACADM, TUBB1, ATP5F1C, RINT1, AP2A1, ISG15, ALDH3A2, TLR9, SLC30A9, YTHDC2, RPS20, BLOC1S5, ANKRD11,
CALML5, EPS8L3, HSPA4, CSNK2A2, GABARAPL1, UNC80, F7, MTHFD1, KIF4A, GTF2I, VAV2, SYNCRIP, XPOT, KRT13, DLD, AP1G1, RBBP4, DAZAP1, EXOSC4, TIA1, RPL14, EPS8L2, DDOST, COG3, DIAPH1,
STAG1, DDX17, MSH6, SEPTIN9, TP53BP2, NCOA7, ARCN1, RAPGEF4, STXBP3, SRRT, USP9X, PPP1R9B, DUT, RAB8A, RDX, GDI2, CANX, HLA-DQA2, GAPDH, RAB1A, H1-10, CHD4, MYBBP1A, ARHGAP35, RAP1GDS1,
SEC61B, EXOSC9, EXOSC1, MVP, TM9SF1, POFUT2, SNX13, NAP1L1, NUP214, WDR77, TBC1D2B, DDX1, EIF2D, WDR11, SNX3, IMPDH2, ULK3, EXOC8, NIPSNAP1, CRKL, TEC, USP17L28, DOCK5, ARG1, SFPQ,
STAT3, KIF20B, DDB1, PFN2, DKC1, EXOSC10, YWHAB, DOCK1, DGKK, RRAS2, PUF60, MIF, NXF1, ATP6V1D, MAPK1, KBTBD6, SCP2, PPP1R7, SMAD4, RPS15A, RAB35, ELMO3, NOP2, GLYR1, CNPY3,
RPL24, COMMD3, HGS, KRT76, IARS1, GNB1, PABPN1, HLA-DQB2, ENO2, ANK2, MPP2, SNRNP70, HNRNPR, ZNF510, RAB13, ACACA, RAB39A, PRDX1, PLRG1, GAA, RPL23, ACIN1, CUL3, MDH2, U2AF2,
H4C6, AGL, PLIN3, SEL1L, RCC2, KHSRP, KLC2, RPL3, CCT2, ARL8A, TJP2, SEC23A, SAR1A, PCBD1, BCKDHA, TLN1, NBR1, TMEM160, WASHC2A, HSDL2, EIF2B2, EWSR1, LGALS7B, GPC4, TOP1,
ALYREF, KRT16, DDX24, SEC24C, TLR7, PPM1A, TUBB, FLCN, PRAF2, PRDX3, GSTP1, SF3B3, RCBTB1, HOOK1, MYO7B, CIRBP, S100A11, CHMP2A, ERGIC1, PTPN1, RAB15, BCAP31, HNRNPU, NUCLEOLIN, IGHM,
ACTBL2, SNRNP200, CDK5, PSMC3, EPHA2, HNF4A, RAB23, RPS19, FRMPD3, ATM, MAP2K3, ANXA6, RPL37A, MYL6, PITPNA, VPS4B, ANXA5, CHP1, CYP4Z2P, QPCT, ATP6V0D1, PRKAB1, XRN2, ZWINT, WBP2,
ATP6V1H, HSPA1B, IQGAP3, PPP1CB

Gene set: LGMN
legumain. This gene encodes a cysteine protease that has a strict specificity for hydrolysis of asparaginyl bonds. This enzyme may be involved in the processing of bacterial peptides and endogenous proteins for MHC class II presentation in the lysosomal/endosomal systems. Enzyme activation is triggered by acidic pH and appears to be autocatalytic. Protein expression occurs after monocytes differentiate into dendritic cells. A fully mature, active enzyme is produced following lipopolysaccharide expression in mature dendritic cells. Overexpression of this gene may be associated with the majority of solid tumor types. This gene has a pseudogene on chromosome 13. Several alternatively spliced transcript variants have been described, but the biological validity of only two has been determined. These two variants encode the same isoform. [provided by RefSeq, Jul 2008] (NCBI Entrez Gene Database, 5641)
Link: http://www.ncbi.nlm.nih.gov/gene/5641
